integrin alpha4-beta1 complex
Xenopus tropicalis, Gene Ontology annotations

An integrin complex that comprises one alpha4 subunit and one beta1 subunit.

Identifier: GO:0034668
Synonyms: alpha4-beta1 integrin complex; VLA-4 complex
Parent terms: is a integrin complex
Aspect: cellular component
Evidence codes: IBA biological aspect of ancestor

Genes annotated directly (1):
- itga4 (integrin subunit alpha 4): part of, IBA
